# CHEMBL386784

Organism: Homo sapiens
Source: DSigDB
Evidence: Therapeutic Target Database

Inhibitor (5):
- SSTR1 (somatostatin receptor 1)
- SSTR2 (somatostatin receptor 2)
- SSTR3 (somatostatin receptor 3)
- SSTR4 (somatostatin receptor 4)
- SSTR5 (somatostatin receptor 5)
